GO term: tRNA-guanine transglycosylase complex
Species: Sus scrofa
Database: Gene Ontology annotations
Description: A protein complex that catalyzes the base-exchange of a guanine residue with queuine at the wobble position of the anticodon of tRNAs. The eukaryotic tRNA-guanine transglycosylase exists as a heterodimer of a catalytic subunit (QTRT1 in humans) and an accessory subunit (QTRT2 in humans), whereas the bacterial enzyme is homodimeric.
Identifier: GO:0120507
Synonyms: queuine tRNA-ribosyltransferase complex; TGT
Parent terms: is a transferase complex
Aspect: cellular component
Evidence codes: IEA electronic annotation

Genes annotated directly (1):
- QTRT1 (queuine tRNA-ribosyltransferase catalytic subunit 1): part of, IEA
